# contractile fiber

Organism: Homo sapiens
Source: Harmonizome dataset COMPARTMENTS Curated Protein Localization Evidence Scores
Set type: cellular component
Association: protein-cellular component associations by integrating evidence from manual literature curation
Measurement: association by literature curation

Fibers, composed of actin, myosin, and associated proteins, found in cells of smooth or striated muscle. (Gene Ontology, GO_0043292)

Genes (194):
ANK1, RYR1, FRG1, DMD, NEBL, SYNM, TRIM63, SYNE2, SYNE1, ACTA1, CACNA1S, ACTC1, ILK, FBP2, KRT19, SCO2, ATP2A1, NEB, MYOZ2, FLNB, PPP1R12A, PGM5, DNAJB6, TPM3, SVIL,
TNNT3, TNNT2, TNNI2, TNNI3, MYH13, DST, LDB3, MYH2, MYH3, MYH4, ALDOA, ACTN2, MYH1, TNNT1, MYH6, PARVB, FHOD3, MYH8, OBSCN, DES, SORBS2, MYH15, MYOT, SCO1, PALLD,
MYH7, MYO18B, SMTNL1, MYPN, TNNC2, TNNC1, MYL9, ARHGEF25, CAPN3, MYL3, MYL6B, MYL7, PDE4DIP, KY, VCL, SRI, MYL5, MYL1, MYL2, TPM4, ATP2B4, BMP10, HABP4, PSMA6, CFL2,
CSRP3, MYL11, NEXN, PAK1, MYBPC3, TTN, MYOM1, MYOM3, TPM1, TPM2, PLEC, MYH11, IGFN1, CALM1, FLNC, CALM3, CALM2, SYNPO2, SLC4A1, OBSL1, HRC, GCOM1, CDK5R1, TCAP, KLHL41,
ANK3, FKBP1B, FKBP1A, TWF2, MYLK2, TWF1, SCN3B, AHNAK2, SCN1A, MYBPC1, CASQ2, BIN1, AHNAK, PPP2R5A, CACNA1D, CACNA1C, PSEN2, PDE4B, KCNE1, PSEN1, ABRA, ANKRD1, SLC8A1, RYR2, MYL4,
ANK2, CTNNB1, JUP, SCN8A, NPNT, CST3, SPHKAP, KCNN2, TMOD1, TMOD3, LRRC10, TMOD4, XIRP2, FXR1, PPP3CA, CASQ1, SMPX, ACTN1, ACTN4, TRPC1, DAG1, ABLIM2, KCNA5, CAVIN4, ACTA2,
SPTAN1, TRIM32, FHL2, IDO1, FHL3, KCNJ8, CMYA5, NRAP, JPH1, ITGB1BP2, SYNPO2L, JPH2, TIMP4, MMP2, MEF2C, KAT2B, UTRN, S100A1, MYOZ3, CAPZB, ADRA1A, ANKRD2, MYOM2, TNNI1, HOMER1,
KRT8, GJA1, MYOD1, SYNC, AKAP4, HDAC4, ARF1, GLRX3, FBXO32, CRYAB, ANKRD23, LMAN1, ACTG1, MYL12A, MYL12B, BAG3, HSPB1, ABCC9, SDC4
